Organism: Bos taurus
Source: Gene Ontology annotations
Aspect: biological process
Evidence codes: IEA electronic annotation

Genes annotated directly (1):
- PSAP (prosaposin): involved in, IEA

GO term: ganglioside GM1 transport to membrane
The directed movement of ganglioside GM1 to membrane.
Identifier: GO:1905572
Parent terms: is a ceramide transport; is a glycolipid transport; is a carboxylic acid transport; is a localization within membrane
